GO term: regulation of cell morphogenesis
Species: Rattus norvegicus
Database: Gene Ontology annotations
Description: Any process that modulates the frequency, rate or extent of cell morphogenesis. Cell morphogenesis is the developmental process in which the shape of a cell is generated and organized.
Identifier: GO:0022604
Parent terms: is a regulation of anatomical structure morphogenesis
Regulates: regulates cell morphogenesis
Child terms with annotated genes: regulation of cell shape (109); positive regulation of cell morphogenesis (70); negative regulation of cell morphogenesis (1); regulation of unidimensional cell growth (1); regulation of neuron projection arborization (15); regulation of dendrite extension (38); regulation of platelet formation (3); regulation of lamellipodium morphogenesis (11)
Aspect: biological process
Evidence codes: IEA electronic annotation; ISO sequence orthology

Genes annotated directly (2):
- Sparc (secreted protein acidic and cysteine rich): involved in, ISO
- Cntn2 (contactin 2): involved in, ISO

Genes annotated directly: acts upstream of or within, ISO (5):
Rac3, Rac1, Enam, Ago4, Efna5

Genes annotated directly: involved in, IEA; ISO (4):
- Bcl9l (BCL9 like)
- Cldn3 (claudin 3)
- Cldn4 (claudin 4)
- Fermt2 (FERM domain containing kindlin 2)

Genes annotated directly: involved in, IEA (5):
Baiap2, Csf1r, Fmnl1, Fmnl2, Fmnl3

Further genes annotated to more specific terms (227):
Dlg1, Ccl3, Fam171a1, Rims2, Fgd4, Vil1, Sema4d, Opa1, Cdkl3, Itsn2, Ankrd27, Epha4, Ntng1, Hdac6, Myo10, Rdx, Afdn, Ptk2b, Unc13a, Picalm, Syt4, Gna13, Ostn, Rhoj, Ccl2,
Dnm1l, Prkdc, Rhog, Kalrn, Ss18l1, Tpm1, Rreb1, Bambi, Rasal1, Cul7, Met, S100a13, Akap5, Dnmbp, Sema3e, F11r, Myo5b, Itpka, Src, Dvl3, Nf2, Epb41l3, Map3k13, Rhou, Wnt5a,
Coro1b, Parvb, Prag1, Hnrnpk, Kank1, Reln, Lpar1, Vegfa, Plxnb1, Myh9, Cpne5, Stau2, Parp6, Rhobtb1, Reg1a, Cttn, Cdc42ep1, Grip1, Mkln1, Ilk, C3h15orf62, Anxa1, Ptprd, Sgk1, Mark2,
Ache, Prkn, Syt2, Hck, Ccl11, Ermn, Obsl1, Dock4, Cdc42ep2, Ptk2, Spta1, Gna12, Kit, Cpne9, Pafah1b1, Enpp2, Taok2, Pak3, Dbn1, Palmd, Myl12b, Tiam1, Syt1, Dvl1, Coro1c,
Mul1, Palm, Elmo2, Myo9a, Hexb, Ccl24, Srcin1, Smad1, Tbccd1, Kif3a, Eef2k, Plxnb3, Ntng2, Wdpcp, Arhgap35, Ptprf, Sema4a, Wls, Mfsd2a, Cfl1, Plxnd1, Myh10, Arpin, Rhoq, Cdc42ep4,
Fgd1, Camk2b, Syne3, S100b, Dlg4, Dapk3, Actr3, Dmtn, Kdr, Pxn, Cux1, Ephb2, Cfdp1, Palm3, Fyn, Msn, Il6, Atg16l1, Caprin2, Caprin1, Aldoa, Mir222, Zmpste24, Arhgap15, Actr2,
Fzd4, Cux2, Parva, Tbc1d24, Gprasp3, Rims1, Cpne6, Mov10, Fbxo31, Slc30a1, Rnf157, Cask, Pdpn, Smurf1, Cacng7, Fes, Plaa, Sh3glb1, Slc23a2, P2ry1, Cd44, Nherf1, Plxnb2, Fgr, Bcl11a,
Eps8, Mir132, Arhgef18, F2, Mecp2, Cxcr4, Gas7, Macf1, Dhx36, Pten, Ptn, Atg7, Numb, Nedd4l, Popdc1, Shroom3, Crk, Mpl, Vamp7, Ccl12, Marcks, Mfn2, Il1rapl1, Anapc2, Spag9,
Dvl2, Fbxw8, Syt3, Mir21, Pias2, Rab21, Arap1, Plekho1, Syt17, Ypel4, Numbl, Arhgap18, Mapre3, Ezr, Coch, Anxa7, Arap3, Spry3, Arhgdia, Coro1a, Lrp8, Rtn4, Mfn1, Septin7, Icam1,
Ccl7, Hpn
